# Eiken syndrome

Organism: Homo sapiens
Source: GenCC gene-disease validity submissions

Genes (1):
- PTH1R (parathyroid hormone 1 receptor): limited (autosomal recessive, Ambry Genetics); strong (autosomal recessive, Labcorp Genetics (formerly Invitae)) PMID:15525660 PMID:29987841; supportive (autosomal recessive, Orphanet) PMID:15525660; strong (autosomal recessive, PanelApp Australia) PMID:7701349 PMID:8855805

Identifier: MONDO:0010803
